# regulation of intracellular lipid transport

Organism: Gallus gallus
Source: Gene Ontology annotations
Aspect: biological process
Evidence codes: IBA biological aspect of ancestor; IEA electronic annotation

Any process that modulates the frequency, rate or extent of the directed movement of lipids within cells.

Genes annotated directly (1):
- TMEM97 (transmembrane protein 97): involved in, IBA; IEA

Further genes annotated to more specific terms (6):
PCSK9, ARV1, NUS1, ABCA2, SCP2, LDLRAP1

Identifier: GO:0032377
Parent terms: is a regulation of lipid transport; is a regulation of intracellular transport
Regulates: regulates intracellular lipid transport
Child terms with annotated genes: negative regulation of intracellular lipid transport (1); positive regulation of intracellular lipid transport (2); regulation of intracellular sterol transport (7)
